Cell type: Secretory cell, Trachea
Species: Mus musculus
Database: CellMarker 2.0
Cell Ontology: CL:0000151
Papers: A single-cell atlas of the airway epithelium reveals the CFTR-rich pulmonary ionocyte. Nature 2018 (PMID 30069046)
Tissue: Trachea
Condition: normal

Marker genes (78):
- Agr2 (anterior gradient 2): single-cell sequencing (PMID 30069046)
- Ano1 (anoctamin 1, calcium activated chloride channel): single-cell sequencing (PMID 30069046)
- Aox3 (aldehyde oxidase 3): single-cell sequencing (PMID 30069046)
- Ascc2 (activating signal cointegrator 1 complex subunit 2): single-cell sequencing (PMID 30069046)
- Atp13a5 (ATPase type 13A5): single-cell sequencing (PMID 30069046)
- AU021092 (expressed sequence AU021092): single-cell sequencing (PMID 30069046)
- Bpifa1 (BPI fold containing family A, member 1): single-cell sequencing (PMID 30069046)
- Bpifb1 (BPI fold containing family B, member 1): single-cell sequencing (PMID 30069046)
- C3 (complement component 3): single-cell sequencing (PMID 30069046)
- Cbr2 (carbonyl reductase 2): single-cell sequencing (PMID 30069046)
- Cckar (cholecystokinin A receptor): single-cell sequencing (PMID 30069046)
- Cd36 (CD36 molecule): single-cell sequencing (PMID 30069046)
- Ces1f (carboxylesterase 1F): single-cell sequencing (PMID 30069046)
- Cfb (complement factor B): single-cell sequencing (PMID 30069046)
- Chad (chondroadherin): single-cell sequencing (PMID 30069046)
- Clca1 (chloride channel accessory 1): single-cell sequencing (PMID 30069046)
- Cldn22 (claudin 22): single-cell sequencing (PMID 30069046)
- Cp (ceruloplasmin): single-cell sequencing (PMID 30069046)
- Creb3l1 (cAMP responsive element binding protein 3-like 1): single-cell sequencing (PMID 30069046)
- Cyp2a5 (cytochrome P450, family 2, subfamily a, polypeptide 5): single-cell sequencing (PMID 30069046)
- Cyp4a12a (cytochrome P450, family 4, subfamily a, polypeptide 12a): single-cell sequencing (PMID 30069046)
- Cyp4a12b (cytochrome P450, family 4, subfamily a, polypeptide 12B): single-cell sequencing (PMID 30069046)
- Cyp4b1 (cytochrome P450, family 4, subfamily b, polypeptide 1): single-cell sequencing (PMID 30069046)
- Depp1 (DEPP1 autophagy regulator): reported as 8430408G22Rik; single-cell sequencing (PMID 30069046)
- Dmbt1 (deleted in malignant brain tumors 1): single-cell sequencing (PMID 30069046)
- Elapor1 (endosome-lysosome associated apoptosis and autophagy regulator 1): reported as 5330417C22Rik; single-cell sequencing (PMID 30069046)
- Fcgbp (Fc fragment of IgG binding protein): single-cell sequencing (PMID 30069046)
- Fgfbp1 (fibroblast growth factor binding protein 1): single-cell sequencing (PMID 30069046)
- Fut9 (fucosyltransferase 9): single-cell sequencing (PMID 30069046)
- Gm20547: single-cell sequencing (PMID 30069046)
- Gm4076 (predicted gene 4076): single-cell sequencing (PMID 30069046)
- Gsta3 (glutathione S-transferase, alpha 3): single-cell sequencing (PMID 30069046)
- Gstm6 (glutathione S-transferase, mu 6): single-cell sequencing (PMID 30069046)
- Hp (haptoglobin): single-cell sequencing (PMID 30069046)
- Idh1 (isocitrate dehydrogenase 1 (NADP+), soluble): single-cell sequencing (PMID 30069046)
- Iqgap2 (IQ motif containing GTPase activating protein 2): single-cell sequencing (PMID 30069046)
- Isg20 (interferon-stimulated protein): single-cell sequencing (PMID 30069046)
- Kcne3 (potassium voltage-gated channel, Isk-related subfamily, gene 3): single-cell sequencing (PMID 30069046)
- Ly6k (lymphocyte antigen 6 family member K): single-cell sequencing (PMID 30069046)
- Lypd2 (Ly6/Plaur domain containing 2): single-cell sequencing (PMID 30069046)
- Mgst1 (microsomal glutathione S-transferase 1): single-cell sequencing (PMID 30069046)
- Msln (mesothelin): single-cell sequencing (PMID 30069046)
- mt-Atp8 (ATP synthase 8, mitochondrial): single-cell sequencing (PMID 30069046)
- mt-Nd4l (NADH dehydrogenase 4L, mitochondrial): single-cell sequencing (PMID 30069046)
- mt-Nd5 (NADH dehydrogenase 5, mitochondrial): single-cell sequencing (PMID 30069046)
- Muc5b (mucin 5, subtype B, tracheobronchial): single-cell sequencing (PMID 30069046)
- Notch2 (notch 2): single-cell sequencing (PMID 30069046)
- P2rx4 (purinergic receptor P2X, ligand-gated ion channel 4): single-cell sequencing (PMID 30069046)
- Pgrmc1 (progesterone receptor membrane component 1): single-cell sequencing (PMID 30069046)
- Pigr (polymeric immunoglobulin receptor): single-cell sequencing (PMID 30069046)
- Plin2 (perilipin 2): single-cell sequencing (PMID 30069046)
- Pon1 (paraoxonase 1): single-cell sequencing (PMID 30069046)
- Por (cytochrome p450 oxidoreductase): single-cell sequencing (PMID 30069046)
- Ppp1r1b (protein phosphatase 1, regulatory inhibitor subunit 1B): single-cell sequencing (PMID 30069046)
- Qsox1 (quiescin Q6 sulfhydryl oxidase 1): single-cell sequencing (PMID 30069046)
- Reg3g (regenerating islet-derived 3 gamma): single-cell sequencing (PMID 30069046)
- Scgb1a1 (secretoglobin, family 1A, member 1): single-cell sequencing (PMID 30069046)
- Scgb3a2 (secretoglobin, family 3A, member 2): single-cell sequencing (PMID 30069046)
- Sel1l (sel-1 suppressor of lin-12-like (C. elegans)): single-cell sequencing (PMID 30069046)
- Serp1 (stress-associated endoplasmic reticulum protein 1): single-cell sequencing (PMID 30069046)
- Sftpa1 (surfactant associated protein A1): single-cell sequencing (PMID 30069046)
- Slc15a2 (solute carrier family 15 (H+/peptide transporter), member 2): single-cell sequencing (PMID 30069046)
- Slc1a1 (solute carrier family 1 (neuronal/epithelial high affinity glutamate transporter, system Xag), member 1): single-cell sequencing (PMID 30069046)
- Slc1a5 (solute carrier family 1 (neutral amino acid transporter), member 5): single-cell sequencing (PMID 30069046)
- Slc38a8 (solute carrier family 38, member 8): single-cell sequencing (PMID 30069046)
- Slc4a5 (solute carrier family 4, sodium bicarbonate cotransporter, member 5): single-cell sequencing (PMID 30069046)
- Slc7a2 (solute carrier family 7 (cationic amino acid transporter, y+ system), member 2): single-cell sequencing (PMID 30069046)
- Slco4c1 (solute carrier organic anion transporter family, member 4C1): single-cell sequencing (PMID 30069046)
- St8sia6 (ST8 alpha-N-acetyl-neuraminide alpha-2,8-sialyltransferase 6): single-cell sequencing (PMID 30069046)
- Steap4 (STEAP family member 4): single-cell sequencing (PMID 30069046)
- Stxbp6 (syntaxin binding protein 6 (amisyn)): single-cell sequencing (PMID 30069046)
- Sytl2 (synaptotagmin-like 2): single-cell sequencing (PMID 30069046)
- Tent5c (terminal nucleotidyltransferase 5C): reported as Fam46c; single-cell sequencing (PMID 30069046)
- Tmt1a2 (thiol methyltransferase 1A2): single-cell sequencing (PMID 30069046)
- Tnfaip2 (tumor necrosis factor, alpha-induced protein 2): single-cell sequencing (PMID 30069046)
- Trf (transferrin): single-cell sequencing (PMID 30069046)
- Tst (thiosulfate sulfurtransferase, mitochondrial): single-cell sequencing (PMID 30069046)
- Tyro3 (TYRO3 protein tyrosine kinase 3): single-cell sequencing (PMID 30069046)
